# XANTHOMICROL

Organism: Homo sapiens
Source: Probes & Drugs

Targets (4):
- AKR1B1 (aldo-keto reductase family 1 member B): biochemical pActivity 6.27
- OPRD1 (opioid receptor delta 1): biochemical pActivity 5.44
- OPRM1 (opioid receptor mu 1): biochemical pActivity 6.08
- PPARG (peroxisome proliferator activated receptor gamma): cellular pActivity 5.27
